Organism: Homo sapiens
Source: MSigDB 2026.2.Hs, GO biological process

Members (41):
ACE, ACTN2, AGT, AGTR1, AGTR2, AGTRAP, AHCYL1, CA2, CAMK2A, CAV1, CDC6, COL3A1, CYBA, CYBB, DDR2, FAT1, INHBA, KL, MAP3K7, MAS1, MIR143, MIR145, MIR27B, NFE2L2, NFKB1,
NONO, NPPA, PLA2G2A, PPP3CA, PRKCA, PRKCD, PRKCG, PRKD1, PTPN1, RELA, ROCK1, ROCK2, SLC26A6, SLC30A10, SMAD3, SRC

Set: GOBP_RESPONSE_TO_ANGIOTENSIN
response to angiotensin
Exact source: GO:1990776
